MYCBP2 (Homo sapiens): relations recorded in curated interaction databases

MYCBP2 interacts with AATF (IntAct/BioGRID) [PMID 21653829]; ABCA2 (BioGRID) [PMID 33961781]; ACP7 (IntAct/BioGRID) [PMID 28514442, 33961781]; ADAM7 (BioGRID) [PMID 33961781]; AGR2 (BioGRID) [PMID 30575818]; ALDH1L2 (BioGRID) [PMID 26186194]; ALPK2 (BioGRID) [PMID 33961781]; APBB1 (IntAct) [PMID 24284412]; APPL1 (IntAct/BioGRID) [PMID 23414517]; AR (BioGRID) [PMID 32814769]; ARL6IP5 (IntAct/BioGRID) [PMID 21653829]; ASB8 (IntAct/BioGRID) [PMID 21653829]; ATF2 (BIND) [PMID 15546613]; ATG16L1 (BioGRID) [PMID 37689310]; ATOH1 (BioGRID) [PMID 27542412]; ATP13A2 (IntAct/BioGRID) [PMID 22645275]; AURKA (BioGRID) [PMID 32989298]; BAK1 (IntAct/BioGRID) [PMID 17353931]; BAP1 (BioGRID) [PMID 35446349]; BTG3 (IntAct) [PMID 35914814]; C1QB (BioGRID) [PMID 33961781]; CALM1 (BioGRID) [PMID 15840729]; CALM2 (BioGRID) [PMID 15840729]; CALM3 (BioGRID) [PMID 15840729]; CASQ2 (BioGRID) [PMID 26186194, 33961781].
MYCBP2 interacts with CBX2 (IntAct/BioGRID) [PMID 21282530]; CBX4 (BioGRID) [PMID 21282530]; CCDC158 (BioGRID) [PMID 26186194]; CCDC65 (IntAct/BioGRID) [PMID 28514442, 33961781]; CCDC8 (BioGRID) [PMID 24711643]; CCNF (BioGRID) [PMID 33729478, 36114006]; CD81 (IntAct/BioGRID) [PMID 21653829]; CDC14A (IntAct/BioGRID) [PMID 27880917]; CDH19 (BioGRID) [PMID 28514442, 33961781]; CEBPB (BIND) [PMID 16054042]; CEBPG (BIND) [PMID 16054042]; CEP63 (IntAct) [PMID 35709258]; CETN1 (IntAct/BioGRID) [PMID 28514442, 33961781]; CFL1 (IntAct/BioGRID) [PMID 21653829]; CFTR (IntAct) [PMID 36012204]; CGAS (BioGRID) [PMID 30471916]; CHM (IntAct) [PMID 19615732]; CHMP4B (BioGRID) [PMID 31586073]; CIAO1 (BioGRID) [PMID 37689310]; CKAP2 (BioGRID) [PMID 35271311]; CLEC11A (IntAct/BioGRID) [PMID 26186194, 28514442, 33961781]; CLEC16A (BioGRID) [PMID 36538041]; CLSTN2 (BioGRID) [PMID 33961781]; CLU (IntAct) [PMID 31413325]; COP1 (BioGRID) [PMID 37689310].
MYCBP2 interacts with CRIPTO (IntAct/BioGRID) [PMID 26186194, 28514442, 33961781]; CRY1 (BioGRID) [PMID 25756610]; CRY2 (BioGRID) [PMID 25756610]; CSRNP1 (BioGRID) [PMID 33961781]; CTNNA3 (IntAct/BioGRID) [PMID 28514442, 33961781]; CUEDC2 (IntAct/BioGRID) [PMID 21653829]; CUL3 (BioGRID) [PMID 35563538]; CUL4B (IntAct/BioGRID) [PMID 21145461]; DEF6 (BioGRID) [PMID 26186194]; DEPTOR (BioGRID) [PMID 35216969]; DHRS4L2 (IntAct/BioGRID) [PMID 21653829]; DISC1 (IntAct) [PMID 31413325]; DNAJB7 (BioGRID) [PMID 33957083]; DOCK5 (IntAct/BioGRID) [PMID 28514442, 33961781]; DSCR9 (IntAct) [PMID 35914814]; DYRK1A (IntAct) [PMID 35914814]; E2F1 (BIND) [PMID 11799067]; E2F4 (BIND) [PMID 11799067, 15525513, 15782160]; ECT2 (BioGRID) [PMID 31586073]; EEA1 (BioGRID) [PMID 33961781]; EGFR (BioGRID) [PMID 25754235]; EGLN3 (IntAct/BioGRID) [PMID 26972000]; EPHB2 (IntAct/BioGRID) [PMID 33961781, 35384245]; ERBB3 (IntAct/BioGRID) [PMID 31980649]; ESR2 (BioGRID) [PMID 29509190].
MYCBP2 interacts with FAF1 (BioGRID) [PMID 26389662]; FAXC (BioGRID) [PMID 33961781]; FBXO45 (IntAct/BioGRID) [PMID 19398581, 24992930, 25143387, 27173435, 29997255, 31285543 and 1 more]; FBXW7 (IntAct/BioGRID) [PMID 25720964, 28514442, 29346117, 31285543, 33961781, 34591642]; FHIP1B (IntAct) [PMID 34882091]; FHL3 (IntAct/BioGRID) [PMID 21653829]; FOXRED2 (BioGRID) [PMID 33961781]; FSCN1 (IntAct/BioGRID) [PMID 21653829]; GDF10 (IntAct/BioGRID) [PMID 28514442, 33961781]; GGH (BioGRID) [PMID 33961781]; GUCY1B1 (IntAct/BioGRID) [PMID 28514442, 33961781]; HDAC1 (BioGRID) [PMID 34709266]; HDAC11 (IntAct/BioGRID) [PMID 23752268]; HECTD1 (BioGRID) [PMID 33961781]; HEY1 (BioGRID) [PMID 26068074, 33961781]; HHIPL1 (BioGRID) [PMID 33961781]; HNRNPA2B1 (BioGRID) [PMID 35271311]; HNRNPCL2 (BioGRID) [PMID 33961781]; HNRNPL (BioGRID) [PMID 28611215]; HSP90AB1 (IntAct/BioGRID) [PMID 21653829]; HUNK (IntAct) [PMID 35914814]; HUWE1 (DIP) [PMID 20534529]; ICAM4 (BioGRID) [PMID 33961781]; ICOS (IntAct) [PMID 27135603]; IGFBP4 (BioGRID) [PMID 33961781].
MYCBP2 interacts with IGFBP6 (IntAct/BioGRID) [PMID 21653829]; IGFL3 (BioGRID) [PMID 33961781]; IL25 (BioGRID) [PMID 33961781]; INHBE (BioGRID) [PMID 33961781]; INSL6 (BioGRID) [PMID 33961781]; JUN (BIND) [PMID 15546613]; KDM1A (BioGRID) [PMID 34709266]; KIF14 (BioGRID) [PMID 31586073]; LCOR (IntAct) [PMID 35914814]; LDHB (IntAct/BioGRID) [PMID 21653829]; LGALS3BP (IntAct/BioGRID) [PMID 26496610, 28514442, 33961781]; LGR4 (BioGRID) [PMID 24639526]; LILRA3 (BioGRID) [PMID 26186194]; LNX1 (BioGRID) [PMID 29121065]; LRRN4CL (BioGRID) [PMID 33961781]; LSM14A (IntAct/BioGRID) [PMID 21653829]; LYPD6B (BioGRID) [PMID 33961781]; MAP1LC3A (IntAct) [PMID 20562859]; MAP4 (BioGRID) [PMID 35271311]; MAPK6 (IntAct/BioGRID) [PMID 26972000]; MED4 (IntAct/BioGRID) [PMID 25281560]; METTL15 (BioGRID) [PMID 32877691]; MEX3C (IntAct/BioGRID) [PMID 22863774, 26471122, 32460013]; MMP13 (BioGRID) [PMID 33961781]; MYC (BIND/DIP/BioGRID/HPRD) [PMID 9689053, 15944709, 26517351, 29467282].
MYCBP2 interacts with MYLIP (IntAct/BioGRID) [PMID 28514442, 33961781]; MYO10 (BioGRID) [PMID 36861887]; NBR1 (BioGRID) [PMID 33545068]; NDP (BioGRID) [PMID 33961781]; NDUFB9 (IntAct/BioGRID) [PMID 21653829]; NEURL4 (IntAct/BioGRID) [PMID 27173435]; NGRN (BioGRID) [PMID 32877691, 33961781]; NMB (BioGRID) [PMID 33961781]; NMNAT2 (BioGRID) [PMID 29643511, 29997255, 33961781]; NOS2 (BioGRID) [PMID 23438482]; NR1D1 (IntAct/DIP/BioGRID) [PMID 20534529]; NRF1 (BIND) [PMID 15525513]; NSD2 (BioGRID) [PMID 24923560]; NUP42 (BioGRID) [PMID 33961781]; OAZ1 (IntAct/BioGRID) [PMID 21653829]; OIT3 (BioGRID) [PMID 33961781]; PABPN1 (IntAct/BioGRID) [PMID 21653829]; PCDH10 (BioGRID) [PMID 33961781]; PCDHA3 (IntAct/BioGRID) [PMID 28514442]; PCDHB6 (BioGRID) [PMID 33961781]; PDGFB (IntAct/BioGRID) [PMID 28514442, 33961781]; PDIA6 (IntAct/BioGRID) [PMID 30021884]; PGBD1 (IntAct/BioGRID) [PMID 28514442, 33961781]; PHF21A (BioGRID) [PMID 34709266]; PI4KB (IntAct/BioGRID) [PMID 21653829].
MYCBP2 interacts with PIGN (BioGRID) [PMID 33961781]; PLA1A (BioGRID) [PMID 33961781]; PLEKHA4 (BioGRID) [PMID 31091453]; PLK1 (IntAct/BioGRID) [PMID 32707033]; PLK4 (BioGRID) [PMID 24613305]; POGLUT1 (BioGRID) [PMID 33961781]; POLR2A (BIND) [PMID 15899964]; PPP1CC (BioGRID) [PMID 30344098]; PRXL2A (IntAct/BioGRID) [PMID 21653829]; PTPN12 (BIND/HPRD) [PMID 15231748]; PUF60 (IntAct/BioGRID) [PMID 21653829]; RAD51 (BioGRID) [PMID 33961781]; RAE1 (BioGRID) [PMID 19615732, 26186194]; RBBP7 (BioGRID) [PMID 37689310]; RBL2 (BIND) [PMID 15525513]; RBPMS2 (BioGRID) [PMID 33961781]; RCOR1 (BioGRID) [PMID 34709266]; RGPD8 (IntAct/BioGRID) [PMID 21653829]; RPS5 (IntAct/BioGRID) [PMID 21653829]; RSPH1 (IntAct) [PMID 35914814]; SERINC5 (BioGRID) [PMID 35474067]; SERPINB6 (IntAct/BioGRID) [PMID 21653829]; SESN3 (IntAct/BioGRID) [PMID 26186194, 28514442, 33961781]; SFN (IntAct/BioGRID) [PMID 15778465, 36931259]; SFXN1 (BioGRID) [PMID 34079125].
MYCBP2 interacts with SIRT6 (BioGRID) [PMID 34244565]; SIRT7 (BioGRID) [PMID 22586326]; SKA1 (IntAct/BioGRID) [PMID 26496610]; SKAP1 (IntAct/BioGRID) [PMID 26186194, 28514442, 33961781]; SKP1 (IntAct/BioGRID) [PMID 27705803, 29997255, 33961781]; SLAIN2 (IntAct/BioGRID) [PMID 26496610]; SOD1 (IntAct/BioGRID) [PMID 21653829]; SPANXN2 (BioGRID) [PMID 33961781]; SPARCL1 (IntAct/BioGRID) [PMID 21653829]; SPG11 (IntAct); SPRYD3 (IntAct/BioGRID) [PMID 21653829]; SRPK2 (BioGRID) [PMID 26167880]; STAT2 (IntAct/BioGRID) [PMID 28514442, 33961781]; STAU1 (BioGRID) [PMID 36232890]; STK3 (BioGRID) [PMID 36038253]; SVIL (BioGRID) [PMID 33961781]; TAF1 (BIND) [PMID 15899964]; TBC1D9 (IntAct/BioGRID) [PMID 21653829]; TBC1D9B (IntAct/BioGRID) [PMID 21653829]; TBR1 (IntAct/BioGRID) [PMID 21653829]; TESK1 (IntAct/BioGRID) [PMID 32707033]; TFPI2 (BioGRID) [PMID 33961781]; TGOLN2 (BioGRID) [PMID 35696571]; TLR10 (BioGRID) [PMID 33961781]; TOP3B (BioGRID) [PMID 35748872].
MYCBP2 interacts with TRIM25 (BioGRID) [PMID 29395067]; TRIM67 (BioGRID) [PMID 36215168]; TTN (IntAct/BioGRID) [PMID 23414517]; TUBB4B (BioGRID) [PMID 35271311]; TXNIP (IntAct/BioGRID) [PMID 28514442, 33961781]; UBC (BioGRID) [PMID 16196087]; UBE2D2 (BioGRID) [PMID 29643511]; UBE2D3 (BioGRID) [PMID 29643511]; UBE2L3 (BioGRID) [PMID 29643511]; UBE3A (BioGRID) [PMID 16051665]; UCHL1 (IntAct/BioGRID) [PMID 21653829]; USP11 (IntAct/BioGRID) [PMID 19615732]; USP15 (BioGRID) [PMID 28276505]; VCP (BioGRID) [PMID 35271311]; VIRMA (BioGRID) [PMID 29507755]; VPS26B (IntAct/BioGRID) [PMID 26496610]; VPS35 (BioGRID) [PMID 35271311]; WDR48 (IntAct/BioGRID) [PMID 19615732]; WNT5A (BioGRID) [PMID 33961781]; YWHAB (IntAct/BioGRID) [PMID 15324660, 17353931, 28514442, 35271311, 36931259]; YWHAE (IntAct/BioGRID) [PMID 35271311, 36931259]; YWHAG (IntAct/BioGRID/HPRD) [PMID 15324660, 17353931, 28514442, 33961781, 35271311, 36931259]; YWHAH (IntAct/BioGRID) [PMID 26496610, 28514442, 33961781, 35271311, 36931259]; YWHAQ (IntAct/BioGRID) [PMID 15161933, 23444366, 35271311, 36931259]; YWHAZ (IntAct/BioGRID) [PMID 15161933, 26496610, 35271311, 36931259].
MYCBP2 interacts with ZRANB1 (BioGRID) [PMID 33853758].
MYCBP2 is in a complex with FBXO45 (IntAct) [PMID 14681455, 15520277, 29997255, 34445249]; SKP1 (IntAct) [PMID 14681455, 15520277, 29997255, 34445249].